Organism: Homo sapiens
Source: miEAA, miRTarBase mature

microRNAs (36):
- hsa-miR-3064-3p
- hsa-miR-4460
- hsa-miR-6727-3p
- hsa-miR-3121-3p
- hsa-miR-6838-5p
- hsa-miR-548aq-3p
- hsa-miR-6715b-5p
- hsa-miR-4269
- hsa-miR-15b-5p
- hsa-miR-4722-3p
- hsa-miR-140-5p
- hsa-miR-548am-3p
- hsa-miR-6804-3p
- hsa-miR-6504-3p
- hsa-miR-15a-5p
- hsa-miR-4729
- hsa-miR-548e-5p
- hsa-miR-548j-3p
- hsa-miR-195-5p
- hsa-miR-103a-3p
- hsa-miR-548ae-3p
- hsa-miR-424-5p
- hsa-miR-548x-3p
- hsa-miR-7151-3p
- hsa-miR-6718-5p
- hsa-miR-16-5p
- hsa-miR-107
- hsa-miR-6750-3p
- hsa-miR-497-5p
- hsa-miR-548ah-3p
- hsa-miR-548aj-3p
- hsa-miR-4764-3p
- hsa-miR-5696
- hsa-miR-203b-5p
- hsa-miR-5089-5p
- hsa-miR-4438

microRNA set: TM7SF3
